B cell, Undefined, B-cell Lymphoma
Homo sapiens, CellMarker 2.0

Cell Ontology: CL:0000236
Papers: [Expression of B cell-specific activator protein in lymphomas]. Zhonghua bing li xue za zhi = Chinese journal of pathology 2005 (PMID 16185503)
Tissue: Undefined
Condition: B-cell Lymphoma

Marker genes (1):
- PAX5 (paired box 5): reported as BSAP; experiment (PMID 16185503)
